Set: Fascioliasis
Species: Homo sapiens
Database: Enrichr library Rare Diseases AutoRIF Gene Lists
Set type: genes associated with a disease
Resource: https://amp.pharm.mssm.edu/geneshot/

Genes (234):
AARS1, ADA, ADAM17, AFP, ANG, APP, ARC, ARG1, ARID1A, ASL, BAD, BAP1, BAX, BCHE, BCR, BIK, BOC, BOLL, C2, C3, CA2, CABP1, CAD, CASP1, CASP3,
CAST, CCL3, CD14, CD163, CD19, CD2, CD4, CD40, CD59, CD68, CD79A, CD79B, CD80, CD86, CD8A, CDKN2A, CEACAM5, CFI, CGA, CHAD, CHI3L1, CHN2, CIC, CLU, CPD,
CRP, CSK, CTRL, CTSL, CYP2A6, DAO, DDT, DPT, EBI3, EGR1, ELL, EMP1, EPC1, EPHX1, F2, F3, F5, F7, FABP1, FABP3, FABP5, FABP7, FAS, FER, FES,
FH, FILIP1L, FOXN1, FOXP3, G6PD, GAL, GALT, GAN, GAPDH, GNAS, GPT, GRN, GRP, GSTP1, HEBP1, HGS, HIC1, HMOX1, HP, HRC, ICAM1, IDH1, IDH2, IDS, IFNA1,
IFNG, IL10, IL12A, IL12B, IL13, IL17A, IL17C, IL2, IL4, IL5, INHA, INS, INVS, IRF3, IRF5, ITCH, ITPA, KIT, KRAS, LAT, LBP, LGALS3, LORICRIN, LPO, MAG,
MAL, MARCO, MARS1, MBP, MIF, MIP, MLH1, MLN, MMP9, MOS, MPI, MPL, MSH2, MSN, MUC1, MUC5AC, MYD88, NF2, NFE2L2, NLRP1, NLRP3, NOS2, OLAH, OPCML, PAM,
PARVA, PDCD1LG2, PDCD4, PDF, PDGFRB, PEAK1, PEG3, PERP, PGD, PGF, PGP, PI3, PIR, PLG, POLE, POR, PRDM2, PREP, PRKAR1A, PRKAR2B, PRX, PSAP, PTEN, PTER, PTGS2,
PURA, RAN, RCL1, REN, RNF43, ROBO2, RUNX3, S100A8, SACS, SFRP1, SMAD2, SMAD4, SOCS3, SP1, SP2, SP3, SP4, ST13, STAR, STAT1, STAT2, STAT3, STAT4, STAT5A, STAT5B,
STAT6, STRADA, TACSTD2, TANK, TBK1, TCF3, TEK, TERT, TES, TFF1, TFF2, TFF3, TG, TGFB1, TICAM1, TIMP3, TLR1, TLR10, TLR2, TLR4, TLR6, TLR7, TLR8, TLR9, TNF,
TOB2, TP53, TPM3, TRAF3, TRAF6, TST, TYR, VCL, VIT
